microRNA set: positive regulation of neuron projection development (GO:0010976)
Species: Mus musculus
Database: miEAA, GO Annotations indirect mature

microRNAs (225):
mmu-let-7b-5p, mmu-let-7d-5p, mmu-let-7i-5p, mmu-miR-103-3p, mmu-miR-105, mmu-miR-106b-5p, mmu-miR-10a-5p, mmu-miR-10b-5p, mmu-miR-1187, mmu-miR-1192, mmu-miR-1193-3p, mmu-miR-1195, mmu-miR-1198-5p, mmu-miR-1199-5p, mmu-miR-122-5p, mmu-miR-124-3p, mmu-miR-124-5p, mmu-miR-1264-3p, mmu-miR-128-3p, mmu-miR-129-1-3p, mmu-miR-129-2-3p, mmu-miR-129-5p, mmu-miR-132-3p, mmu-miR-136-5p, mmu-miR-137-3p,
mmu-miR-138-5p, mmu-miR-141-3p, mmu-miR-142a-3p, mmu-miR-143-3p, mmu-miR-146a-5p, mmu-miR-146b-5p, mmu-miR-148a-3p, mmu-miR-149-5p, mmu-miR-150-5p, mmu-miR-15a-5p, mmu-miR-17-5p, mmu-miR-181a-5p, mmu-miR-181b-5p, mmu-miR-183-5p, mmu-miR-185-5p, mmu-miR-188-5p, mmu-miR-1895, mmu-miR-1903, mmu-miR-190a-5p, mmu-miR-1931, mmu-miR-1950, mmu-miR-1953, mmu-miR-1958, mmu-miR-195a-5p, mmu-miR-1960,
mmu-miR-1968-5p, mmu-miR-199a-3p, mmu-miR-199a-5p, mmu-miR-199b-3p, mmu-miR-19a-3p, mmu-miR-19b-3p, mmu-miR-1a-3p, mmu-miR-200a-3p, mmu-miR-200c-3p, mmu-miR-204-5p, mmu-miR-206-3p, mmu-miR-208a-5p, mmu-miR-20a-5p, mmu-miR-210-3p, mmu-miR-217-5p, mmu-miR-218-5p, mmu-miR-22-3p, mmu-miR-22-5p, mmu-miR-223-3p, mmu-miR-24-3p, mmu-miR-25-3p, mmu-miR-26a-5p, mmu-miR-27a-3p, mmu-miR-27b-3p, mmu-miR-290a-5p,
mmu-miR-291a-3p, mmu-miR-292a-5p, mmu-miR-294-3p, mmu-miR-295-3p, mmu-miR-297a-5p, mmu-miR-297b-3p, mmu-miR-297b-5p, mmu-miR-297c-5p, mmu-miR-298-5p, mmu-miR-29a-3p, mmu-miR-29b-3p, mmu-miR-301b-3p, mmu-miR-302a-3p, mmu-miR-302b-3p, mmu-miR-302d-3p, mmu-miR-3059-5p, mmu-miR-3064-5p, mmu-miR-3065-5p, mmu-miR-3074-2-3p, mmu-miR-3074-5p, mmu-miR-3079-5p, mmu-miR-3082-3p, mmu-miR-3082-5p, mmu-miR-3085-3p, mmu-miR-3089-5p,
mmu-miR-3093-5p, mmu-miR-3095-5p, mmu-miR-3097-3p, mmu-miR-30a-5p, mmu-miR-30c-5p, mmu-miR-30d-5p, mmu-miR-30e-5p, mmu-miR-31-5p, mmu-miR-3102-5p, mmu-miR-3110-5p, mmu-miR-32-5p, mmu-miR-324-3p, mmu-miR-328-3p, mmu-miR-329-3p, mmu-miR-335-3p, mmu-miR-339-5p, mmu-miR-340-5p, mmu-miR-343, mmu-miR-344d-3p, mmu-miR-344e-3p, mmu-miR-344f-5p, mmu-miR-3473a, mmu-miR-3473c, mmu-miR-3473d, mmu-miR-34a-5p,
mmu-miR-34b-5p, mmu-miR-34c-5p, mmu-miR-3572-3p, mmu-miR-362-3p, mmu-miR-362-5p, mmu-miR-363-3p, mmu-miR-367-3p, mmu-miR-370-3p, mmu-miR-376c-3p, mmu-miR-381-3p, mmu-miR-410-3p, mmu-miR-410-5p, mmu-miR-421-3p, mmu-miR-425-5p, mmu-miR-452-5p, mmu-miR-455-3p, mmu-miR-466a-3p, mmu-miR-466a-5p, mmu-miR-466b-3p, mmu-miR-466c-3p, mmu-miR-466d-3p, mmu-miR-466d-5p, mmu-miR-466e-3p, mmu-miR-466e-5p, mmu-miR-466f,
mmu-miR-466f-3p, mmu-miR-466f-5p, mmu-miR-466h-3p, mmu-miR-466h-5p, mmu-miR-466i-3p, mmu-miR-466i-5p, mmu-miR-466j, mmu-miR-466k, mmu-miR-466l-3p, mmu-miR-466l-5p, mmu-miR-466m-3p, mmu-miR-466m-5p, mmu-miR-466n-3p, mmu-miR-466n-5p, mmu-miR-466o-3p, mmu-miR-466p-3p, mmu-miR-466p-5p, mmu-miR-466q, mmu-miR-467f, mmu-miR-467g, mmu-miR-495-3p, mmu-miR-499-5p, mmu-miR-500-3p, mmu-miR-501-3p, mmu-miR-505-3p,
mmu-miR-509-5p, mmu-miR-5101, mmu-miR-511-3p, mmu-miR-5125, mmu-miR-5127, mmu-miR-5135, mmu-miR-539-5p, mmu-miR-541-5p, mmu-miR-542-3p, mmu-miR-544-5p, mmu-miR-546, mmu-miR-590-3p, mmu-miR-592-5p, mmu-miR-665-3p, mmu-miR-666-3p, mmu-miR-669b-5p, mmu-miR-669c-3p, mmu-miR-669c-5p, mmu-miR-669f-3p, mmu-miR-669m-3p, mmu-miR-669m-5p, mmu-miR-669n, mmu-miR-674-5p, mmu-miR-679-3p, mmu-miR-690,
mmu-miR-6902-3p, mmu-miR-694, mmu-miR-7008-3p, mmu-miR-7026-3p, mmu-miR-703, mmu-miR-706, mmu-miR-709, mmu-miR-714, mmu-miR-717, mmu-miR-741-3p, mmu-miR-743b-5p, mmu-miR-758-3p, mmu-miR-759, mmu-miR-7b-5p, mmu-miR-804, mmu-miR-875-3p, mmu-miR-876-5p, mmu-miR-881-3p, mmu-miR-882, mmu-miR-9-5p, mmu-miR-92a-3p, mmu-miR-92b-3p, mmu-miR-93-5p, mmu-miR-98-5p, mmu-miR-99b-5p
